# Abnormality of hair texture

Organism: Homo sapiens
Source: DisGeNET, all sources
Class: Finding

Score 0.1 to 0.3 (15):
- AHCY (adenosylhomocysteinase)
- ATP7A (ATPase copper transporting alpha)
- CDSN (corneodesmosin)
- CLCN7 (Cl-/H+ antiporter 7)
- COL3A1 (collagen type III alpha 1 chain)
- ERCC2 (ERCC excision repair 2, TFIIH core complex helicase subunit)
- PGK1 (phosphoglycerate kinase 1)
- TNFSF11 (TNF superfamily member 11)
- ZMPSTE24 (zinc metallopeptidase STE24)
- TCIRG1 (T cell immune regulator 1, ATPase H+ transporting V0 subunit a3)
- EBP (EBP cholestenol delta-isomerase)
- PHGDH (phosphoglycerate dehydrogenase)
- SNX10 (sorting nexin 10)
- PORCN (porcupine O-acyltransferase)
- KANSL1 (KAT8 regulatory NSL complex subunit 1)

UMLS: C4023722
